autosomal recessive distal hereditary motor neuronopathy 6
Homo sapiens, Alliance of Genome Resources disease annotations

An autosomal recessive distal hereditary motor neuronopathy characterized by onset of distal muscle weakness in early infancy and that has material basis in homozygous mutation in the REEP1 gene on chromosome 2p11.

Identifier: DOID:0081425
Synonyms: distal hereditary motor neuropathy, autosomal recessive 6; distal spinal muscular atrophy, autosomal recessive, 6; Distal Spinal Muscular Atrophy Type 6; DSMA6; HMNR6
Parent terms: is a autosomal recessive distal hereditary motor neuronopathy
Evidence codes: IAGP association of genotype and phenotype

Associated genes (1):
- REEP1 (receptor accessory protein 1): implicated, IAGP
